Organism: Mus musculus
Source: miEAA, GO Annotations indirect mature

microRNAs (4):
mmu-miR-1192 mmu-miR-495-3p mmu-miR-450a-5p mmu-miR-129-5p

microRNA set: negative regulation of epithelium regeneration (GO:1905042)
